# ELOVL5

Organism: Homo sapiens
Source: miEAA, NPInter precursor

microRNAs (2):
- hsa-mir-210
- hsa-mir-448
